Cell type: Epiblast-like cell, Embryo
Species: Homo sapiens
Database: CellMarker 2.0
Papers: Blastocyst-like structures generated from human pluripotent stem cells. Nature 2021 (PMID 33731924)
Tissue: Embryo
Condition: normal

Marker genes (2):
- POU5F1 (POU class 5 homeobox 1): reported as OCT4; experiment (PMID 33731924)
- SOX2 (SRY-box transcription factor 2): experiment (PMID 33731924)
